pectoral fin proximal radial
Danio rerio, ZFIN single-gene phenotypes, by affected structure or process

Pectoral fin radial which develops from the pectoral fin endoskeletal disc, supports a few pectoral lepidotrichia or fin rays and connects the lepidotrichia and distal radials with the primary pectoral girdle (scapula and coracoid).

Identifier: ZFA:0001587
Parent terms: is a pectoral fin radial
Aspect: zebrafish anatomy

Genes whose perturbation gives this phenotype (1):
- gdf5 (growth differentiation factor 5): (absent) gdf5<uu3703/uu3703> (AB) ZDB-PUB-210710-11; (decreased amount) gdf5<uu3703/uu3703> (AB) ZDB-PUB-210710-11; (decreased size) gdf5<uu3703/uu3703> (AB) ZDB-PUB-210710-11
